Organism: Mus musculus
Source: Gene Ontology annotations
Aspect: molecular function
Evidence codes: IEA electronic annotation; ISO sequence orthology

Genes annotated directly (3):
- Cyp3a13 (cytochrome P450, family 3, subfamily a, polypeptide 13): enables, ISO
- Cyp26a1 (cytochrome P450, family 26, subfamily a, polypeptide 1): enables, IEA; ISO
- Cyp26b1 (cytochrome P450, family 26, subfamily b, polypeptide 1): enables, IEA

GO term: all-trans retinoic acid 18-hydroxylase activity
Catalysis of the reaction: all-trans-retinoate + O2 + reduced [NADPH--hemoprotein reductase] = all-trans-18-hydroxyretinoate + H+ + H2O + oxidized [NADPH--hemoprotein reductase].
Identifier: GO:0062183
Parent terms: is a monooxygenase activity
